# Proliferative CD8+ T cell, Peripheral blood

Organism: Homo sapiens
Source: CellMarker 2.0
Tissue: Peripheral blood
Condition: normal

Marker genes (5):
- CD3D (CD3 delta subunit of T-cell receptor complex): experiment (PMID 35172892)
- CD3E (CD3 epsilon subunit of T-cell receptor complex): experiment (PMID 35172892)
- CD8A (CD8 subunit alpha): experiment (PMID 35172892)
- MK167: experiment (PMID 35172892)
- TYMS (thymidylate synthetase): experiment (PMID 35172892)

Papers: Integrating single-cell sequencing data with GWAS summary statistics reveals CD16+monocytes and memory CD8+T cells involved in severe COVID-19. Genome medicine 2022 (PMID 35172892)
